Organism: Mus musculus
Source: miEAA, GO Annotations indirect mature

microRNAs (48):
- mmu-miR-149-5p
- mmu-miR-93-5p
- mmu-let-7b-5p
- mmu-miR-302a-3p
- mmu-miR-1981-5p
- mmu-miR-122-5p
- mmu-miR-193b-3p
- mmu-miR-882
- mmu-miR-129-5p
- mmu-miR-421-5p
- mmu-miR-3110-5p
- mmu-miR-15a-5p
- mmu-miR-106b-5p
- mmu-miR-294-3p
- mmu-miR-140-5p
- mmu-miR-543-3p
- mmu-miR-185-5p
- mmu-miR-3964
- mmu-miR-466i-3p
- mmu-miR-3473a
- mmu-miR-298-5p
- mmu-miR-743b-3p
- mmu-miR-302d-3p
- mmu-miR-155-3p
- mmu-miR-425-5p
- mmu-miR-743a-3p
- mmu-miR-193a-3p
- mmu-miR-20a-5p
- mmu-miR-5101
- mmu-miR-541-5p
- mmu-miR-295-3p
- mmu-miR-1971
- mmu-miR-17-5p
- mmu-miR-3065-5p
- mmu-miR-291a-3p
- mmu-miR-26a-5p
- mmu-miR-20b-5p
- mmu-miR-136-5p
- mmu-miR-5125
- mmu-miR-302b-3p
- mmu-miR-106a-5p
- mmu-miR-340-5p
- mmu-miR-351-5p
- mmu-miR-297a-5p
- mmu-miR-350-3p
- mmu-miR-301b-3p
- mmu-miR-3471
- mmu-miR-1896

microRNA set: regulation of protein ubiquitination (GO:0031396)
